Organism: Rattus norvegicus
Source: Gene Ontology annotations
Aspect: biological process
Evidence codes: ISO sequence orthology

Genes annotated directly (1):
- Ric1 (RIC1 partner of RAB6A GEF complex): involved in, ISO

Further genes annotated to more specific terms (9):
- Cpb2 (carboxypeptidase B2)
- Agt (angiotensinogen)
- Tnfrsf1a (TNF receptor superfamily member 1A)
- Rgcc (regulator of cell cycle)
- Bmp2 (bone morphogenetic protein 2)
- Notch1 (notch receptor 1)
- Tnfrsf1b (TNF receptor superfamily member 1B)
- Adtrp (androgen-dependent TFPI-regulating protein)
- Ier3ip1 (immediate early response 3 interacting protein 1)

GO term: regulation of extracellular matrix constituent secretion
Any process that modulates the rate, frequency, or extent of the controlled release of molecules that form the extracellular matrix, including carbohydrates and glycoproteins by a cell or a group of cells.
Identifier: GO:0003330
Parent terms: is a regulation of extracellular matrix organization; is a regulation of secretion by cell
Regulates: regulates extracellular matrix constituent secretion
Child terms with annotated genes: positive regulation of extracellular matrix constituent secretion (5); negative regulation of extracellular matrix constituent secretion (4)
